Gene list: cytoplasmic microtubule organization (GO:0031122)
Species: Danio rerio
Database: FishEnrichr library GO Biological Process GeneRIF Predicted zscore
Set type: genes predicted for the term from their co-expression with genes already linked to it

Genes (121):
asz1 dvl2 plxnb2a.1 acvr1l ruvbl2 nanog anln ctnna1 sall4 ryk fbl rac1a slc25a25a dnmt1 plk1 mylipa hdac1 ctsba unga piwil2 wee1 lmo7b pou5f3 pcna snu13b
kif11 elavl2 prmt6 nucleolin hells mthfd1b smarca4a ccne1 sox19b micall2a avd irag2 smyd5 aurka hcfc1a med24 sass6 uhrf1 vangl2 ezh2 rbpja myh9a esco2 sox11b rab8a
cad rad21a chd7 ajuba nusap1 cdc25b buc ncapd2 tnpo2a znf574 pip5k1aa ror2 snai1a aspm arf1 smad5 cdk2 ccnb1 prpf8 cdt1 utp25 cnp aurkb epb41l5 tdgf1
fgfr1a ca15b mid1ip1l ttk ctnnb2 rarab ssrp1a gspt1l ippk tbp caprin2 racgap1 bmb bmp15 lnx2b chd8 hmmr metap2b cdh1 tmprss4a micall2b top2a gdf3 jmjd6 axin1
wnt8a slc16a3b cyp11a1.1 mkks pak4 ccnb2 tor1 llgl1 ahctf1 pard6gb elavl1a brca2 epcam nolc1 ctcf desi2 cnot8 ddx39ab dtl ncaph tjp3
